Organism: Drosophila melanogaster
Source: Alliance of Genome Resources disease annotations
Evidence codes: IEA electronic annotation

Associated genes (2):
- CG32819 (uncharacterized protein): implicated via orthology, IEA based on TEKT3 (Hsa)
- CG32820 (uncharacterized protein): implicated via orthology, IEA based on TEKT3 (Hsa)

Disease: spermatogenic failure 81
A spermatogenic failure characterized by oligoasthenoteratozoospermia with acrosomal hypoplasia and detachment of the acrosome from the sperm head that has material basis in homozygous or compound heterozygous mutation in the TEKT3 gene on chromosome 17p12.
Identifier: DOID:0070580
Synonyms: SPGF81
Parent terms: is a autosomal recessive disease; is a spermatogenic failure
